GO term: purine nucleotide transmembrane transporter activity
Species: Bos taurus
Database: Gene Ontology annotations
Description: Enables the transfer of a purine nucleotide, any compound consisting of a purine nucleoside esterified with (ortho)phosphate, from one side of a membrane to the other.
Identifier: GO:0015216
Parent terms: is a nucleotide transmembrane transporter activity
Child terms with annotated genes: adenine nucleotide transmembrane transporter activity (16); guanine nucleotide transmembrane transporter activity (3); purine ribonucleotide transmembrane transporter activity (15); purine nucleotide uniporter activity (1)
Aspect: molecular function
Evidence codes: IBA biological aspect of ancestor; IEA electronic annotation

Genes annotated directly (2):
- ABCC11 (ATP binding cassette subfamily C member 11): enables, IBA; IEA
- ABCC5 (ATP binding cassette subfamily C member 5): enables, IEA

Further genes annotated to more specific terms (16):
A0A3Q1ME66, ANKH, LOC530689, SLC17A9, SLC19A1, SLC25A24, SLC25A25, SLC25A31, SLC25A4, SLC25A41, SLC25A42, SLC25A5, SLC25A53, SLC25A6, SLC35B3, SLC46A2
